MPO Gene-Phenotype Associations
Organism: Mus musculus (genes given as human orthologs)
Source: Harmonizome
observed phenotypes of transgenic mice collected from mouse phenotyping studies

mitral valve prolapse: FBN1, SH3PXD2B
  A mitral valve disease where one or both of the cusps of the mitral valve bulge or collapse backward in the left atrium during systole. (Human Disease Ontology, DOID_988)
primary vitreous hyperplasia: CDKN2A, TGFB2
  overdevelopment or increased size of the primary vitreous, usually due an increased number of cells (Mammalian Phenotype Ontology, MP_0009621)
absent enterocytes: TP73
  absence of the epithelial cells that have an apical plasma membrane folded into microvilli to provide ample surface for the absorption of nutrients from the intestinal lumen (Mammalian Phenotype Ontology, MP_0000487)
absent hard palate: FST, INHBA
  absence of the anterior part of the palate that is supported by and includes the palatal extensions of the maxillary and palatine bones in the adult (Mammalian Phenotype Ontology, MP_0009894)
absent gamma-delta intraepithelial t cell: CD247, IL2RG
  absence of a gamma-delta T cell present in columnar epithelia such as in the gastrointestinal tract; intraepithelial T cells often have distinct developmental pathways and activation requirements (Mammalian Phenotype Ontology, MP_0008352)
ectopic ureteric bud: BMP4, FOXC1, LZTS2, PAX2, RET, SPRY1
  ureteric bud(s) are not located in the normal or expected position (Mammalian Phenotype Ontology, MP_0010980)
small proamniotic cavity: DAB2, FGFR1, PPP1R8, RANGAP1, TLN1
  reduced size of the cavity of the developing embryo that is formed within the epiblast tissue prior to the closing of the proamniotic canal by the amniotic folds (Mammalian Phenotype Ontology, MP_0011208)
pituitary gland hypertrophy: PRL
  increase in the bulk size of the pituitary gland due to cell enlargement (Mammalian Phenotype Ontology, MP_0013336)
absent palatine bone: FOXC2, MNT
  absence of either of two irregularly L-shaped bones located posterior to the maxilla that in part forms the back of the hard palate, part of the nasal cavity and part of the floor of the orbits (Mammalian Phenotype Ontology, MP_0004476)
decreased white fat cell lipid droplet size: CAV1, EPG5, LCLAT1, LPIN1, PCK1
  reduction in the size of the single large lipid droplet or vacuole of white fat cells (Mammalian Phenotype Ontology, MP_0009122)
absent arcus anterior: CHRD, HOXD1, HOXD3, NKX3-2, TBX1
  absence of the arch that connects the lateral masses of the atlas anteriorly and articulates with the anterior articular facet of the dens of the axis (Mammalian Phenotype Ontology, MP_0010729)
absent primordial ovarian follicles: RAD21L1
  absence of the ovarian follicle in which the primary oocyte is surrounded by a single layer of flattened follicular cells; primordial follicles are indiscernible to the naked eye and develop to primary, secondary, and finally mature vesicular follicles (Mammalian Phenotype Ontology, MP_0011122)
absent mullerian ducts: EMX2, WNT4
  absence of the transient embryonic drainage tubes of the embryonic kidney (mesonephric tubules) that empty into the cloaca and in the female develop into the oviducts, uterus, and vagina (Mammalian Phenotype Ontology, MP_0006425)
abnormal clitoris size: CHD7, CYP19A1, FSHR, GATA5, INHBA, TP63
  anomaly in the size of the small cylindrical erectile body located at the most anterior portion of the vulva (Mammalian Phenotype Ontology, MP_0009100)
absent deiters cells: POU4F3
  absence of the supporting cells of the spiral organ which are attached to the basement membrane and receive the hair cells between their free extremities (Mammalian Phenotype Ontology, MP_0004590)
decreased circulating interferon-beta level: DHX58, IFNB1, MAVS, CGAS, PELI1, STING1
  reduction in the amount in the blood of one of the type I interferons produced by fibroblasts in response to stimulation by live or inactivated virus or by double-stranded RNA with antiviral, antiproliferative, and immunomodulating activity (Mammalian Phenotype Ontology, MP_0008576)
abnormal neuronal stem cell self-renewal: COL1A1, FUT9, IGF2BP1
  any anomaly in the process by which stem cells divide and proliferate to make more stem cells, perpetuating the stem cell pool; self-renewal is division with maintenance of the undifferentiated state (Mammalian Phenotype Ontology, MP_0012205)
abnormal common bile duct morphology: HES1, PKD1
  any structural anomaly of the part of the biliary tree formed by the union of the cystic duct and the common hepatic duct (Mammalian Phenotype Ontology, MP_0009495)
decreased left ventricle developed pressure: CNOT3, FGF2, TERC, TIMP3
  decrease in the difference between left ventricular systolic and diastolic pressures (Mammalian Phenotype Ontology, MP_0003824)
small alveolar lamellar bodies: CCN2, HSD11B1, NPC2, TMEM38B
  decreased size of the specialized secretory organelles found in the cytoplasm of type II pneumocytes and involved in the synthesis, secretion, and reutilization of pulmonary surfactant (Mammalian Phenotype Ontology, MP_0010889)
abnormal cerebellum vermis lobule viii morphology: MSX2
abnormal enteric neural crest cell proliferation: PHOX2B
  any anomaly in the ability of the enteric neural crest cells to undergo rapid expansion by cell division (Mammalian Phenotype Ontology, MP_0013004)
retinal pigment epithelium hyperplasia: ARHGAP35, GSK3A, SAXO6, OTX2, SLC35F6, SLC9A8
  increased numbers of cells in the epithelial layer of the retina composed of cells containing pigment granules (Mammalian Phenotype Ontology, MP_0005549)
polyovular ovarian follicle: CAMK4, DMRTA1, FOXC1, FSHR, IRS2, NR0B1
  an ovarian follicle containing more than one oocyte (ovum) (Mammalian Phenotype Ontology, MP_0009433)
head mesenchyme hypoplasia: FN1
  underdevelopment or reduced size of the head mesenchyme, usually due to a reduced cell number (Mammalian Phenotype Ontology, MP_0013200)
abnormal dental pulp morphology: IL1R1
  any structural anomaly of the soft tissue within the pulp cavity located in the center of a tooth, comprised of living connective tissue containing blood vessels, nerves and lymphatics, and a layer of odontoblasts at the periphery, which participate in dentin repair (Mammalian Phenotype Ontology, MP_0013250)
increased oligodendrocyte number: EIF2B5, GJC2, MGAT5B, PLP1, TNFRSF21, ZNF365
  greater number of cells of the central nervous system that form the insulating myelin sheath of axons in the CNS (Mammalian Phenotype Ontology, MP_0010160)
big ears: COL1A1, EDARADD, KMT2A, MSX2
abnormal cd4-positive, alpha-beta memory t cell morphology: DCK, PTPN22, RASGRP1
  any structural anomaly of a CD4-positive, alpha-beta long-lived T cell with the phenotype CD45RO-positive and CD127-positive, or also described as being CD25-negative, CD44-high, and CD122- high (Mammalian Phenotype Ontology, MP_0010834)
abnormal hair follicle dermal papilla morphology: C8orf44-SGK3, EN1, HR, ITGB2
  any structural anomaly of the mesodermal signaling center of the hair follicle consisting of closely packed specialized mesenchymal fibroblasts (Mammalian Phenotype Ontology, MP_0003813)
